Organism: Homo sapiens
Source: Gene Ontology annotations
Aspect: biological process
Evidence codes: IDA direct assay

Genes annotated directly (1):
- CD81 (CD81 molecule): involved in, IDA PMID:22307619

GO term: CD4-positive, alpha-beta T cell costimulation
The process of providing, via surface-bound receptor-ligand pairs, a second, antigen-independent, signal in addition to that provided by the T cell receptor to augment CD4-positive, alpha-beta T cell activation.
Identifier: GO:0035783
Synonyms: CD4-positive, alpha beta T cell costimulation
Parent terms: is a T cell costimulation; is a positive regulation of CD4-positive, alpha-beta T cell activation
